Organism: Homo sapiens
Source: Harmonizome dataset GO Biological Process Annotations 2015
Set type: biological process

Genes (11):
AXIN2 BUB1 CDCA5 CTCF CTNNB1 ESPL1 HDAC8 NSMCE2 RB1 SMC5 WAPL

Gene set: regulation of sister chromatid cohesion
Any process that modulates the frequency, rate or extent of sister chromatid cohesion. (Gene Ontology, GO_0007063)
Link: http://amigo.geneontology.org/amigo/term/GO:0007063
